Organism: Homo sapiens
Source: miEAA, NPInter mature

microRNAs (74):
- hsa-miR-200b-5p
- hsa-miR-378d
- hsa-miR-429
- hsa-miR-34a-3p
- hsa-miR-4500
- hsa-miR-3184-3p
- hsa-miR-130a-3p
- hsa-miR-744-3p
- hsa-miR-23b-3p
- hsa-miR-6835-3p
- hsa-miR-373-3p
- hsa-miR-532-3p
- hsa-miR-199b-5p
- hsa-miR-381-3p
- hsa-miR-221-3p
- hsa-miR-3118
- hsa-miR-374a-3p
- hsa-miR-652-3p
- hsa-miR-431-5p
- hsa-miR-378i
- hsa-miR-1251-5p
- hsa-miR-488-3p
- hsa-miR-378e
- hsa-miR-501-3p
- hsa-miR-145-3p
- hsa-miR-3064-3p
- hsa-miR-186-3p
- hsa-miR-219a-5p
- hsa-miR-134-5p
- hsa-miR-375-3p
- hsa-miR-655-3p
- hsa-miR-502-5p
- hsa-miR-139-3p
- hsa-miR-142-3p
- hsa-miR-200c-3p
- hsa-miR-378h
- hsa-miR-4782-5p
- hsa-miR-382-5p
- hsa-miR-374c-5p
- hsa-miR-133b
- hsa-miR-422a
- hsa-miR-184
- hsa-miR-378a-5p
- hsa-miR-5688
- hsa-miR-193b-3p
- hsa-miR-3681-3p
- hsa-miR-5195-3p
- hsa-miR-4770
- hsa-miR-340-5p
- hsa-miR-23a-3p
- hsa-miR-495-3p
- hsa-miR-665
- hsa-miR-378b
- hsa-miR-423-5p
- hsa-miR-378c
- hsa-miR-149-3p
- hsa-miR-370-3p
- hsa-miR-214-5p
- hsa-miR-300
- hsa-miR-4458
- hsa-miR-520f-3p
- hsa-miR-668-3p
- hsa-miR-371a-3p
- hsa-miR-539-3p
- hsa-miR-6504-3p
- hsa-miR-433-3p
- hsa-miR-362-5p
- hsa-miR-23c
- hsa-miR-500b-5p
- hsa-miR-410-3p
- hsa-miR-100-5p
- hsa-miR-374b-3p
- hsa-miR-378f
- hsa-miR-369-3p

microRNA set: NONHSAG050957
